SNTB2 (Homo sapiens): relations recorded in MSigDB transcription factor motif sets

SNTB2 has its expression controlled by ARNT; CBFA2T2; CBFA2T3; CEBPA; ELK1; FOXJ1; FOXO4; IRF1; MAFG; MAX; MYC; MYOD1; NFE2L1; POU3F2; RUNX1; SP1; XBP1.